Organism: Homo sapiens
Source: Enrichr library PanglaoDB Augmented 2021
Set type: marker genes of a cell type
Resource: https://panglaodb.se/

Genes (154):
AANAT, ACSBG1, ACSL6, ADCY5, ADCY8, ADCYAP1R1, ADGRA1, ADGRB3, AGT, ALDH1L1, ALDOC, AMER2, APOE, AQP4, ASTN1, ATP1A2, ATP1B2, ATP2B2, BAALC, BRINP1, BYSL, C11orf87, CA10, CADM2, CADM3,
CAMK2A, CCR7, CD40, CDH20, CLDN10, CMTM5, CNTFR, CNTN2, CRYAB, DAAM2, DIO2, DKK3, EDNRB, ENTPD2, ETS1, FABP7, FAIM2, FAM107A, FGF1, FGFR3, FZD2, GABRG1, GAP43, GFAP, GJA1,
GJB6, GPM6B, GPR37L1, GPRC5B, GRIA2, GRIA3, GRIN2A, GRM5, GSTA4, HEPN1, HHATL, HMG20A, HSPA2, HSPB6, HTRA1, IGSF21, IL23A, ITIH3, KCNIP1, KCNJ10, KCNJ9, LCAT, LCN2, LGI3, LGI4,
LRRC3B, LRRTM3, LUZP2, LY6H, MAP6, MAPK4, MMD2, MT3, NACAD, NCAN, NFASC, NFATC3, NKAIN4, NRXN1, NTM, NTRK2, NTSR2, OPALIN, OPCML, PHF24, PHYHIP, PHYHIPL, PLA2G7, PLP1, PLPPR4,
PLXNB1, PMP2, PSD2, PTN, PTPN5, PTPRZ1, RAPGEF4, RBFOX1, RCAN2, RGS7BP, RLBP1, S100A8, S100B, S1PR1, SCN4B, SHISA6, SLC16A2, SLC1A2, SLC1A3, SLC1A6, SLC25A28, SLC25A46, SLC39A12, SLC4A4, SLC6A1,
SLC6A11, SLC7A10, SLCO1C1, SLIT1, SNAP25, SNPH, SOCS3, SORBS1, SOX9, SPARCL1, SPHKAP, SRR, STMN2, SYNDIG1, SYNE1, SYNM, SYNPR, TCEAL2, TCEAL5, TCEAL6, TCEAL7, TEAD1, TMEM132C, TMEM178A, TMEM235,
TRIL, VIM, VSTM2B, WNT3

Gene set: Astrocytes
